GO term: protein localization to adherens junction
Species: Sus scrofa
Database: Gene Ontology annotations
Description: Any process in which a protein is transported to, and/or maintained at the adherens junction.
Identifier: GO:0071896
Synonyms: protein localisation in adherens junction; protein localisation in cell-cell adherens junction; protein localisation to adherens junction; protein localisation to cell-cell adherens junction; protein localization in adherens junction; protein localization in cell-cell adherens junction
Parent terms: is a protein localization to cell-cell junction
Aspect: biological process
Evidence codes: IBA biological aspect of ancestor; IEA electronic annotation

Genes annotated directly (3):
- ACTB (actin beta): involved in, IEA
- MPP7 (MAGUK p55 scaffold protein 7): involved in, IBA; IEA
- SCRIB (scribble planar cell polarity protein): involved in, IEA
